Organism: Homo sapiens
Source: Probes & Drugs

Targets (5):
- GAPDH (glyceraldehyde-3-phosphate dehydrogenase): biochemical pActivity 4.8
- GNB1 (G protein subunit beta 1): biochemical pActivity 6.7
- GNG2 (G protein subunit gamma 2): biochemical pActivity 6.7
- HSPA1A (heat shock protein family A (Hsp70) member 1A): biochemical pActivity 6.48
- HSPA8 (heat shock protein family A (Hsp70) member 8): biochemical pActivity 5.56

Compound: NSC-119911
